# interleukin-10 receptor activity (GO:0004920)

Organism: Homo sapiens
Source: miEAA, GO Annotations indirect mature

microRNAs (37):
- hsa-miR-1247-3p
- hsa-miR-1289
- hsa-miR-129-5p
- hsa-miR-1304-3p
- hsa-miR-1307-3p
- hsa-miR-138-5p
- hsa-miR-143-3p
- hsa-miR-15a-5p
- hsa-miR-185-5p
- hsa-miR-211-5p
- hsa-miR-3160-3p
- hsa-miR-3198
- hsa-miR-4284
- hsa-miR-4294
- hsa-miR-4309
- hsa-miR-4487
- hsa-miR-4534
- hsa-miR-4638-5p
- hsa-miR-4708-5p
- hsa-miR-4770
- hsa-miR-4772-3p
- hsa-miR-483-3p
- hsa-miR-5193
- hsa-miR-548q
- hsa-miR-556-5p
- hsa-miR-558
- hsa-miR-6088
- hsa-miR-6089
- hsa-miR-6514-5p
- hsa-miR-660-3p
- hsa-miR-6741-3p
- hsa-miR-6749-3p
- hsa-miR-6879-3p
- hsa-miR-6890-3p
- hsa-miR-8055
- hsa-miR-8064
- hsa-miR-8082
